Set: Chemical And Drug Induced Liver Injury
Species: Homo sapiens
Database: Enrichr library PhenGenI Association 2021
Set type: genes mapped to variants associated with a trait
Resource: https://www.ncbi.nlm.nih.gov/gap/phegeni

Genes (53):
AGBL4, ALG10B, ASTN2, ATP10B, C19orf81, CAAP1, CAMTA1, CCDC14, CDH19, CPNE8, EIF2S2P7, EXOC6, GABRB2, GARIN3P1, HCG26P3, HCP5, HHEX, HISLA, HLA-DQB1, HLA-W, KCNK10, LINC01248, LINC01249, LINC01266, LRBA,
LSP1P3, MCTP2, MICD, MICF, MIR5011, MYL6P3, NEK4P3, OR5H8, OR5K4, PAX7, PPARG, PRR16, PTPRD, PURPL, RAB31, RAD51B, RIPOR2, RNA5SP93, RNF24, ROBO1, RPL23AP44, ST6GAL1, SYT3, SYTL2, TAS1R2,
TBXAS1, TPD52, TSBP1
